Organism: Homo sapiens
Source: ChEA3 tissue library, osteoblast
Content: genes co-expressed with the factor in samples of this tissue

Co-expressed genes (300):
BRAF, PHF20L1, ZNF12, MON2, UBE4A, BNIP2, BRD10, TAOK1, USP34, LMBR1, MED13, ANKIB1, FRS2, ZXDB, MYO1E, HYCC2, HECTD1, PTAR1, UBE3A, NF1, DNAJB14, ZBTB1, DOP1A, AKAP9, ZNF148,
SETX, SCAF11, ITSN2, USP9X, RP11-113D6.10, ZYG11B, DENND1B, TRAPPC8, SNX13, TRAPPC11, ZC3H11A, MORC3, INO80D, ARFGEF1, LPGAT1, RANBP2, FBXO3, DMXL1, ZNF638, SGPP1, NUFIP2, BPTF, ZBTB41, TRIM13, MAN1A2,
GPATCH2L, SOS2, PDZD8, MIB1, AFF4, RALGAPA1, TNKS2, FNDC3B, NHLRC2, HOOK3, NAA30, ELK4, SLC30A7, ATP11B, SENP6, VPS50, ZMYM4, LNPEP, USP38, CHIC1, MAP2K4, KMT2C, RUFY2, ZNF441, ZNF708,
ASH1L, ATG2B, SKIC3, ATAD2B, ATMIN, MICU3, STAM2, UBR3, CFAP97, SPOPL, GSK3B, ANKRD13C, ARB2A, TENT2, CAMSAP2, ZBTB11, HCFC2, RNF139, CAPN7, BTBD7, MTDH, CASD1, TRIM33, BCLAF3, MKLN1,
FHIP2A, MIER1, GNAQ, CUL5, SNX30, STRN, UBR2, VPS54, FBXL3, ATF2, PPM1A, LARP1B, ZNF776, XRN1, DDX6, TMEM106B, BMS1P2, ARMCX5, RAB3GAP2, KIDINS220, SLC66A3, TDRD3, RSPRY1, ARHGEF12, DCUN1D4,
TMCC1, GOLM2, WASHC4, RBAK, USP45, NOTCH2, SEL1L, PIK3C2A, MARCHF7, SMG1, ANKRD26, EFR3A, ZNF81, ZNF354C, EEA1, BLTP1, PDS5A, KRIT1, AP4E1, ZDHHC21, UBN2, WDR7, BRWD1, ZNF91, NCOA2,
SPRED1, ZNF548, ARID4B, TRPC1, FER, ZNF529, MPDZ, AKAP11, ZNF398, ANKRD12, VWA8, SPG11, RALGAPB, MYO9A, WDFY3, ARHGAP12, PAN3, ZNF615, CHD9, USP24, SCAF8, ZFYVE9, CPLANE1, ANKRD18EP, ACAP2,
RAPGEF2, CEP85L, VCPIP1, ZNF33A, BMPR1A, DPP8, HEATR5B, ZNF417, RO60, SPAST, XPR1, VPS13B, FBXL17, SHPRH, URI1, ATXN7, PFN1P2, SGMS2, ZMYM5, LPP, COG3, BMPR2, SLK, CASK, RNF19A,
TECRL, RELCH, LEMD3, LATS1, SIKE1, BTAF1, SGMS1, MAP3K2, ZNF624, OSBPL8, TTC3, ZKSCAN8, ECPAS, MBNL1, HELZ, POLK, TBCEL, ZNF570, LONP2, PIK3CA, RAB3GAP1, CMTM4, RBM12B, DICER1, VPS13D,
CDH11, PIKFYVE, SRPK2, AGGF1, ERCC6L2, SEC31A, RLIM, PHC3, RPS6KB1, RP11-274B21.1, EPS15, DNAJC13, ZNF518A, CCNT2, CDK13, DENND4C, RB1CC1, CMTR2, DDHD1, ZMYM2, KMT2E, TNKS, ARIH1, UFL1, PYGO1,
ZNF17, GLS, FEM1B, ZNF44, SMAD4, SOS1, ETAA1, JMY, CSNK1G3, COP1, ZRANB1, EXOC8, MARCHF1, FBXL4, RPS6KC1, MIA3, APPBP2, TBC1D12, CDC42BPA, MED23, CPNE3, SNX14, LCA5, ZNF623, REST,
RCOR3, JMJD1C, GAPVD1, DGKH, SNRK, DENND4A, ZNF780B, ULK2, RNF180, MTX3, KIAA0232, BAG5, CLOCK, TTBK2, GPBP1L1, DDI2, UBR5, GOLGA2P11, FKTN, ZNF236, SETD7, CLCC1, TASOR, ZC2HC1A, ATRX

Transcription factor: ZNF800 (zinc finger protein 800)
